# PXK (PX domain containing serine/threonine kinase like)

Organism: Homo sapiens
Source: KEA3, mentha library
Content: binding partners from mentha

Interacting proteins (15):
HNRNPA0, ALYREF, GPRC5C, EDNRB, FBL, ACTBL2, TFRC, CLEC14A, CCKBR, LAMP2, EEA1, TMC6, PIK3R1, USP48, YBX3
